GO term: intramolecular hydroxytransferase activity
Species: Sus scrofa
Database: Gene Ontology annotations
Description: Catalysis of the transfer of a hydroxyl group from one position to another within a single molecule.
Identifier: GO:0050486
Synonyms: intramolecular transferase activity, transferring hydroxy groups
Parent terms: is a intramolecular transferase activity
Child terms with annotated genes: hydroperoxy icosatetraenoate isomerase activity (2)
Aspect: molecular function
Evidence codes: IEA electronic annotation

Genes annotated directly (1):
- ALOXE3 (arachidonate lipoxygenase 3): enables, IEA

Further genes annotated to more specific terms (1):
ALOX15
